GPX7
Homo sapiens, Enrichr library BioPlex 2017

Set type: proteins that physically interact with the named protein or belong to its complex
Resource: http://bioplex.hms.harvard.edu/

Genes (26):
C1orf52 CHMP1A EIF2AK2 FARSB FTO GAK HSPA14 LYRM4 MCTS1 NFS1 PAPSS1 PHETA1 PLEKHJ1 PLPBP PSME1 PTPN11 RIPK1 SEC23IP SH3GL1 SNX1 THNSL1 THYN1 UTP6 ZC3HAV1L ZC3HC1
ZG16B
